Transcription factor: ZIC2 (Zic family zinc finger 2)
Organism: Homo sapiens
Source: TFLink, small- and large-scale evidence (part 2 of 2)

Targets, continued:
FAM187A, GPR137C, WNT2B, SPMIP2, AP1M1, PEAK1, PARD6A, LRRC4, ARMC6, INHA, AAAS, VPS26B, CYP26B1, KRT17, AVP, TPX2, KCNJ5, PTPN9, PSD, EIF2S2, DLC1, TRAPPC13, PDPN, PDZD7, SLC35B2,
ACAD8, HGS, TCIRG1, ATP10D, ZNF169, CNPPD1, SPEG, MYO10, C11orf91, MBD2, RILPL1, PDIA4, TTLL9, CATSPERD, ADAMTSL1, FCHSD2, RASGRP1, CEP89, CUL3, ZCCHC2, RHBDF2, SPRING, PLCG1, NPHP1, TUBGCP5,
UBE3D, IFRD1, RAB11FIP4, FAM13C, MICU1, ACTR8, ZBTB7C, GSN, S100A2, RAVER2, PDXK, RAB33B, PLPP4, PRKD2, OCA2, RHOV, POC1B, MRPL13, KCNN4, NOS2, POLK, ZRANB2, SCAMP2, DESI2, MTERF2,
CAPN10, NBL1, MPC2, C5orf22, CCDC59, SEMA4B, SCN9A, VPS50, NAT14, CFAP74, SARAF, CDK7, MYOD1, TCEA2, RIPOR1, SNX1, PRRG2, NRN1, URB1, IFT27, ZSCAN21, VILL, ARHGEF6, DDX18, TTC21B,
DENR, PTBP2, EEFSEC, LONP1, WFDC3, PPP1R3E, KLF7, DMGDH, SYMPK, DISC1, STAT5B, TANGO6, ZNF775, NEU1, EMC1, PTCD2, FBXL3, CTNNB1, EPB41L3, STX16, UGGT1, QTRT2, HYKK, GNPDA2, SLC25A23,
CASC3, RCOR3, SLC35E2A, APOLD1, EML2, TOX3, SACK1E, RAB14, NKX2-1, UBFD1, MNX1, VPS4A, PLPP2, KCNIP2, CDC14B, MARCHF3, NPB, ITGB2, ARHGAP1, HSPBAP1, NRBF2, ZBTB17, HMX3, POLR2K, CHID1,
LGALS1, KDR, TULP2, POLE, SNAPC2, CRLF1, RBM15, PRRT2, ZDHHC3, PRKCD, TOMM6, SLC75A1, TC2N, SNX16, NDUFV3, CCNI2, FNBP4, SOD1, PROKR1, IRS2, PHYHIP, MED30, SMOC2, UCK1, DTL,
LMLN, FBXO45, JMJD1C, KRTAP17-1, TDP2, SRD5A3, NAMPT, STX5, NPAS3, RASSF4, ABHD14A-ACY1, YAE1, DLG4, ABCG1, POLR2A, TMEM169, RPS9, PPM1A, EVA1A, BUB1, BICD1, RGMB, PBX3, LRRC10B, UBE2R2,
MTHFR, RPLP2, CAV1, ANKDD1B, IMP3, ADD3, FOSB, HAX1, SMAD7, RPL7, UVRAG, PPP1R12C, AP5Z1, PIGG, POU3F1, BLOC1S1, ZKSCAN8, SLC16A10, PPME1, SLC38A6, UBE2B, CCDC38, SFPQ, DDX60L, SLC19A2,
NMNAT2, GTF3C4, ELMO1, TPBGL, ANKRD24, RPS6, GPBP1, CEACAM1, AIFM1, NCBP1, CLDND2, RBM8A, ACBD7, GLI3, OSGIN1, ADNP, ITGB3BP, SNF8, LAMB3, SMG1, NCBP2AS2, UCHL5, TAFA2, SAV1, CHST15,
ZNF570, UCN, AGO2, TNIK, LPXN, KHDRBS1, PLOD1, GARIN5A, EXOC3L4, IST1, MRPL2, LRRC8E, KCNH1, LENG8, TCF12, STON2, ISYNA1, PTRH2, NR4A2, PLSCR3, ZNF536, CPZ, FGF19, CSK, TMA7,
MAN2A1, VCP, MED31, MDK, DHDDS, TTC23, TAF15, IFRD2, DCAF6, PAXBP1, TBC1D24, SYNC, NIT1, CDK5, HSPB1, MTMR11, MARK1, SAMD3, DHCR7, FTCD, RUNX1, SPEN, KCTD21, ZNF394, PACSIN3,
RDH13, BACE2, HINT3, SYNJ2, HIGD2B, ANKRA2, SYNE1, UBE2S, BARHL1, KMT2E, NOL10, HELQ, ASMTL, WNK2, FOXP4, FGD3, MFF, ACSS2, NDUFS1, NIF3L1, FBF1, CWC15, SNX13, SERTAD2, TNKS2,
PROCR, SLC39A11, ZNF593, SLC47A2, NT5C, PSMA3, PITX3, INO80, MCOLN3, AGFG2, CDK18, CNOT1, NR2F1, TOMM40, TOGARAM1, DNAJB6, ADAMTSL5, FBXO8, ZNF696, ITPR2, STRN4, PLA2G4B, L3MBTL2, SYNPO2, CEP120,
MAP3K15, TDRD3, GPALPP1, FNDC3A, POC1A, MAT1A, SH3BGR, PHTF2, ARFGAP3, MADD, SRARP, LGALS7, NSMCE3, COX14, CCDC18, FSTL3, LEMD3, TECPR2, SASH1, ATP6V0A1, WDR90, CPED1, RCCD1, TUBA8, CDC42,
ATG101, TSPYL4, RSPH3, ODAD1, WDR59, LIFR, GALK2, SLC16A1, POLR1H, JOSD2, PLPP5, DUSP19, CLPTM1L, RBKS, JMJD4, PPIG, GOLPH3, COL9A2, BCL2, LRRC27, GPR153, RELA, POLM, FAM222B, C17orf67,
BACH1, MED11, ARHGEF10, GLUL, ARRB2, YWHAZ, ADCY9, SLCO2A1, LRMDA, ANO7, CD200, IDH2, ADPRM, AP1AR, ZNF337, HLF, SLC11A2, FADS3, SOCS7, TSPAN9, CEP41, UBE2V2, ANKHD1, AKAP8, ATP6V1D,
LGI2, VPS16, RABGAP1L, UPF3A, IGF2R, FDPS, NTN4, U2SURP, CRTC1, TSG101, MTMR10, TMED7, CCNI, EIF5A, ADCK5, FBXO36, SELENOT, GDPD3, SNAP23, AEBP1, KEAP1, CPD, PRR11, WDR48, TGIF1,
NPNT, ZBED11, ESRRA, KIF15, EMX2, MTG1, FASTKD4, ZNF706, ALG10B, LILRB3, HEY1, NDRG2, EIF5B, CRYBG1, BTF3, SEMA3G, PLAU, ZC3H4, FRAS1, MBP, CTXND1, NXN, ARF1, ZBED8L, CIT,
CRELD1, UNC93B1, LARGE2, AP3M2, NRAS, ZNF514, RPL21, PLCB1, GFOD1, RPAIN, TBC1D17, P3H3, ITGB1, USP20, SS18, LIPH, ERMP1, C17orf58, ZFAND2A, COL4A2, PCK2, PARP16, HEMK1, USP8, NUTF2,
CRBN, ZBTB7A, KANSL1, ADAMTS12, SGSH, UBE2Z, IL15RA, CCL2, SPSB4, ACTRT2, FOXJ3, JMJD8, ATAD2, ARHGEF19, SKA2, ICAM2, SLFN5, DNAJA2, SHC1, EEF1A2, IVD, GIGYF1, WDR4, HOMEZ, PLA2G4F,
NBR1, TRAPPC1, CNOT11, NCOA6, GTF2A1, LPIN2, TMEM143, ZBTB12, BIRC3, SNAP91, TECR, SACK1A, KHDC1, CYP2S1, LONP2, PIERCE2, RUNX3, DIS3L2, CNOT6L, KDM4D, PYGO2, CCDC28B, IGFLR1, LGI1, DNHD1,
KIAA0930, RBM6, NOP56, TPRN, ERBB3, ALPP, RAI1, CCDC86, PRNT, RDH14, DDX23, DUSP14, GCDH, CMPK1, BUD23, ALG11, AP3S1, TM2D1, SRPX, OCC1, PRPS2, FGFR4, SIPA1L1, ZDHHC5, HTR2A,
PYROXD1, NUP42, HSP90AA1, ATP5MG, CXCR4, EXOC6B, RYR2, SERBP1, PAK1IP1, C1QTNF8, NFKBIB, ZBTB41, LPAR5, SLC34A3, DCP1A, CALML6, PCED1A, MMACHC, NUP155, ADAMTS18, ZNHIT6, CALU, GSTM2, APOC3, DSCAML1,
SNED1, PTPN18, UBE2Q2, NLGN2, SS18L2, OGT, DNAJC10, CFAP77, ATP1A1, ZNF410, TGS1, ATP23, FREM2, TP53, TKT, SLC10A7, TCP1, ETHE1, MRPS15, MRPL34, IL4R, SUGP2, C1orf21, CNTN1, DISP3,
SPAG7, APBB3, SLC26A2, CREB1, AASDH, ELOVL6, SLC18A1, ANGPTL2, SH2D6, VPS26A, NSMCE1, LRP11, TMTC4, ISL2, HSD17B11, EME1, DGAT2, HNRNPH2, SCGB1D2, DNTTIP2, PER1, THRAP3, COX6A1, ZNF497, ITPRIP,
RPS27L, ELK1, FBXO42, KCNS3, ATP1B1, MAN1C1, F7, EFHD2, PTPN6, SERTAD1, NUP205, POLA2, ST7L, MAN1A1, CCPG1, BCO1, TRIM29, TTLL5, NMNAT1, SLC29A1, STX6, GPR6, RAD21, CLDN23, CCDC175,
PIGT, TXLNB, MIER2, TRIM37, TIMM9, AFF1, FAM163B, LGR6, SIVA1, KIF21A, DOCK5, BOD1, CEP83, NMNAT3, PSORS1C1, GFI1B, CHST1, GMEB1, RASL11A, LSM14B, VEZF1, SENP2, RIMKLB, LIMCH1, DGCR6L,
CACNG2, FUBP3, NUP62, TBL3, ULBP1, MCM9, IGDCC4, PCSK7, AIMP2, CTPS1, FCAMR, CHPT1, SLC9A8, VIM, SGF29, RETREG2, HTR5A, RPRML, KLF10, NBPF19, WSB1, XAB2, TACR1, NSG1, CARMIL3,
CCDC57, PRKCE, QSOX1, LAMTOR5, SPRED2, PSMA1, ART5, LRRC37B, SDSL, MAFF, GRAMD1A, EIF3L, ZNF544, EIF1AX, ABCF1, HMG20A, CADM4, ZNF248, MRPL4, NF1, NFE2L2, CPEB1, PREPL, RPL6, TIMP4,
PRCD, ANKRD36, ATP10B, RPIA, PLS1, POLR1A, TFDP2, SPATS2L, ARL14, NLGN1, SKOR1, SEMA7A, BCL7C, NUP88, TMEM205, MRPL9, AMZ2, SPESP1, RASL11B, IFFO1, MTR, CABP1, ITGA9, ACVR1B, H2BC3,
SETD6, CAMK2B, BBS7, REXO4, MDH2, HAUS7, TSPAN32, DEPP1, EPC1, ACSBG1, KCNH3, DGKA, RPS23, CXCL16, KNSTRN, TOMM34, IPO4, RRAS2, TTC1, XPO6, C6orf89, MBOAT2, SMARCE1, ISY1, NPHP4,
GPRC5C, TCP11L1, BAZ1A, C2orf69, PDHA1, DAND5, RITA1, UBAP2, BST2, PIK3R2, TFDP1, PRKAG1, HAUS5, NUCKS1, KRTAP5-5, MUL1, EBAG9, GRAMD2A, RPS13, TMEM91, JDP2, RALGPS1, TSNARE1, AP1G2, AFG3L2,
FAM220A, YIPF5, CFAP73, SEMA6D, DGKZ, NPRL3, SEC22B, SART3, IRF5, ZFYVE19, DUSP16, S1PR2, POMP, PMS2, TSC22D2, ATP8B3, MZF1, RHBDF1, GOLGA5, RSBN1, PLAAT4, SEZ6L2, CLSPN, FAIM, PPP2R2A,
FLI1, FAM3B, EHF, RAD23B, ATP5PO, ATP6V1B2, RELB, LYRM7, LDLRAD1, ALOX12B, MTMR9, ENOSF1, FNBP1L, YLPM1, PPP6R2, PHF8, BOC, FBLN1, EFCAB14, CCDC66, C5orf15, TMEM255B, TNS3, FAM76A, PRRC1,
PXN, TTYH2, IRF9, MRTFB, RGS16, EMC7, TES, SLC12A8, NR2E3, OTOF, ARMH3, REL, MEAK7, RER1, ANAPC10, RPS26, KLHL25, SPRY4, SIAH1, GUCD1, NECTIN1, RPL36, ZNF689, SP110, HCFC2,
EEF2K, HOXC4, COX7A2, SMO, GTPBP3, SEM1, LGMN, WTAP, CCDC154, UQCRQ, CCDC28A, MAD2L1BP, NUBPL, TIPRL, NOXA1, MTERF1, KBTBD6, SGPP2, POLR1C, B3GNT5, PRSS56, BLOC1S5, TSC22D4, SCUBE2, HAUS2,
CAMTA1, ANK3, KDM5C, STPG1, NKD1, GRAMD4, SMIM33, MCTP2, CUL4A, NMRK2, PGF, PRKAA1, NUDT4B, MS4A8, NKTR, LSM8, FBXW11, NXPE3, DAZAP1, MRM1, CELF4, CCT7, SIRT7, RET, ELAVL2,
KRT86, PLOD2, TCHP, ZNF473, ZNF620, RBPJ, APPBP2, DNM2, TTI2, MAX, TTC23L, SMC3, ENC1, PEX1, DNAJB11, STON1, LIG4, GORAB, GTF3C2, ASXL3, PANK2, TESC, PDZD8, MAPK4, GGT1,
MVK, ZNF436, RIOK1, NUDT21, RPS12, AHNAK2, ETV5, NARS2, FCSK, TNFSF9, NR0B2, EDC3, ETF1, SZRD1, SLC2A11, ATP9B, ATF6, TEX2, FAF1, FAHD2A, DCAF11, ACAD9, TUNAR, MSL1, GFPT1,
FMC1, MED29, ALDH1A3, GLOD4, ETV3, ABR, GATA6, OSTF1, UBE2L3, KCNK1, COL14A1, FBXO27, PARP6, NGF, TMEM242, RABGAP1, FLCN, PNKD, FMNL3, ZFAND3, SDHAF3, SLPI, SLC30A9, SPAG4, MAGT1,
GTF2H3, FAM53C, TLR5, ATG10, IRAG1, FBXO32, ISM2, SNX5, RPRD1A, LZTS2, CPNE5, MCM7, MAP4K5, SFT2D3, RTTN, GLYR1, RACK1, CDIPT, ZNF487, RAB24, GPAT3, GMNC, H2AJ, UBL4A, SPINT1,
KIAA1143, HSD17B14, HDAC5, TTC19, CEP152, EBI3, DNMBP, ASAP2, TLCD1, RAC3, RAD23A, DNAJC27, MRPS18C, SPECC1L, MLX, TTC9C, CPSF7, MFAP4, ARHGEF4, PRDM11, STKLD1, TEAD1, HIRIP3, UTP14A, GPR160,
DOCK4, UNC5A, BET1, RSPH1, TPPP, PPM1K, NXPH4, SHMT1, STOX1, LMBRD2, HSPA5, MEF2D, KRT18, BRAF, ELOVL7, SRSF11, ZDHHC14, TMEM132B, KLF4, LPP, PPP2R2C, SAMD14, FBXO34, UFL1, CUEDC1,
ACTL6A, ARL6IP1, GPR20, NAGLU, FBXO38, MRPL12, RAB17, MALSU1, CILP, CLSTN1, AGBL5, TTLL12, PLK2, USP18, PCNP, ADAMTS19, SCN1B, FAAP24, PDE7B, DMTF1, FZR1, PLAC1, TSC22D1, C2orf42, ZFX,
RFT1, ANKRD63, EIF2AK4, ATG16L2, KNL1, RNF44, CNP, PRPF31, ZDHHC17, MAP3K12, CACNG6, KCNQ1, BLM, ARF3, MEP1A, ALDOC, DNAJB9, LHPP, SLC6A17, COG8, FER1L5, ACVR1, ABHD10, TMEM200B, SYAP1,
GALNT9, TMEM105, ATG5, KLHL32, GTF2F1, PCGF2, XPNPEP1, THBS2, PDE6G, RGS3, COPG1, EML6, AFF3, UXS1, TRAPPC10, SLX4IP, ACYP1, RPL27, C2CD5, CCDC91, SLC1A3, ARPC4-TTLL3, ATRAID, GLB1, ASCC1,
WDR26, MGRN1, UBXN11, CHDH, GTPBP1, CSGALNACT1, THADA, GJC3, PPP1R12B, BRK1, TNFRSF11B, TMEM266, ZBED4, PSMB1, TSLIG1, JUND, NSUN6, CAPZA2, ZMYND15, PEAK3, GTPBP2, TALDO1, TLCD3A, PCGF1, ENPP5,
UBOX5, SOCS5, GRIFIN, JARID2, ARHGEF39, KLHL7, SMTN, MCFD2, BCAR3, MSMP, TMEM116, HLTF, ANKRD16, GPCPD1, SYT14, AP1G1, PTCD1, MAB21L4, EEF1B2, NBPF12, IRS4, TRPM2, CWC25, CDK19, FAT3,
BCCIP, ZPBP2, APTX, MAP2K6, PIGP, SLC35F5, AFG1L, HDAC6, PRMT2, SYNPO, EXD3, CAST, CYLD, URGCP, MTCL3, IKBKG, LARP1B, CHM, RNF34, NAXE, TCF7L2, SERINC4, EEA1, ESYT1, CLDN6,
BLOC1S5-TXNDC5, GUSB, ACTN1, TRAP1, GARS1, TBX6, TBXAS1, EIF3H, KALRN, ARHGAP10, FUZ, SSU72, PFKFB3, SHMT2, PHF14, TMEM259, USP34, ZNF875, NOP10, HSPA14, PRKRIP1, PDAP1, DLG2, TSGA10, TRIM2,
FANCI, AVPI1, ATXN7L1, SZT2, RPTOR, MACF1, EMC9, CAMK2G, TMC7, PRKCB, REPIN1, CDC37L1, VCPIP1, TMIE, ABCB9, PML, CFAP69, SUPT16H, VEZT, NR6A1, SNAPC5, SNTB2, FNDC5, NAA10, CLK1,
EOLA1, MAGOH, NSRP1, MTMR2, NIPAL4, DENND2A, CACNA1C, RHOBTB2, ZNF821, WDPCP, TGFBI, WAC, NAA38, CLCC1, TRIP11, MMAB, HSPE1-MOB4, MED13L, GPRIN2, GRB2, GSG1L, DNAJC17, ZHX3, CLDN4, CLN8,
CRIP2, ARHGAP32, GTPBP10, C9, MED12L, KMT5A, SH2D3A, ERLIN1, KCNK6, PTGDS, RCOR1, PLCD3, NDUFS2, KPNA1, TPM1, ATP2B1, ARRB1, DDX21, CASP7, OXSR1, EEPD1, NCR3LG1, VASP, C1orf226, GMPR2,
ARL6IP4, EGR2, COPS4, SCN4B, HMX1, FPGT, SS18L1, SH3GL3, SLC37A2, FHOD1, FIRRM, BAG5, IFT88, NOTUM, NPL, PADI4, DFFB, P2RX4, C1GALT1, BOD1L1, CHURC1, ACP2, CD81, ADGRB2, ELL3,
ILK, RSKR, SLC25A6, LDAH, PLEKHG2, VWA3A, PFDN1, RTN4, KLHL20, GAS7, UMPS, RAB11A, OARD1, CFAP206, RAB5IF, KLHDC2, PLA2G4D, TCEA3, RHOJ, TPP2, DDX59, NUDT18, PLEKHB2, KIAA0232, MYL12A,
NDUFA5, USP53, ACSF2, PIK3R3, RNGTT, PCNT, LMF2, HACD1, PIDD1, CCSER1, GATB, CA12, TRIM6-TRIM34, ASPSCR1, TMEM147, PHAX, AFDN, KIFC3, TMEM45A, CHKA, DEPDC1B, ELOF1, TSPAN31, COX7C, TMEM41B,
CUL4B, SPECC1, SEPSECS, NSUN4, THEM6, FZD1, ANP32E, HIKESHI, TMEM100, WDR5, ADAT1, TM2D3, ADIPOR2, MLLT10, RANBP1, SMIM22, POLR1G, MRPS5, PPP2CA, MCCC2, KRT13, PRAME, DAP3, HEMK2, SPRYD3,
TDO2, SYT8, AKAP13, MRPS2, CFAP36, IFI6, ACBD3, KCNK9, KIF20B, TAB2, SLC22A2, SLC35B1, MZT2A, BRD10, EGFLAM, RRM1, RPL22L1, SIGIRR, MIMS1, PEX6, NGRN, LLGL1, CAMK4, RWDD1, PDE2A,
ZNF774, TUBGCP6, FAM182B, C16orf95, TPP1, CLPB, RTKN2, C17orf100, CHEK2, COMMD9, CCDC22, DENND5A, NAA40, CNIH3, TACC2, ABCE1, CER1, NR3C2, HIP1, LSM5, VRK3, EPHA8, FRMD4A, SMAD2, TOM1L2,
TOR2A, CAGE1, DIABLO, MBD6, SULT1A1, DOK7, TSPAN5, ZNF18, ATP1B3, TCFL5, FAM135A, SNCB, CPA5, ARHGEF3, KANSL2, RNF121, POLR3B, DEPDC4, TMBIM1, TP53I13, TMOD1, DGKE, ZNF385A, TRIP10, ADM,
VAPB, GSE1, ENAH, ARHGEF7, PARP12, PICK1, TMEM183A, ZFP69, ODF4, ERI2, RASGRP3, GAS6, RPP14, POP5, KRT10-AS1, MAFB, MR1, SMS, DPP9, CPVL, ANKRD18B, PPM1L, CMTM8, MARF1, EXT1,
TNFAIP2, GGH, MRPL10, DHX34, SPATA4, AHSA1, SPOCD1, XRN1, RUBCN, SP2, COQ8B, KCNAB2, NFKB2, PSMD3, NUP35, BRAT1, TSKU, CHMP4A, GAK, ZNF292, ERCC3, LRRFIP1, DNAJC19, GRB10, RBBP7,
HOXD3, NXNL2, ELP1, CASP10, PSTPIP1, F5, CFAP43, SCFD1, CLIP2, CCER2, ZRANB3, PDCL3, ZNF709, MECR, HEG1, DNAJB12, RAB40B, NEDD4, CAPNS1, TEX46, NOL8, MLH1, NAB1, RPS18, SLC2A4,
NUDT5, ESPN, ITGAL, ZSWIM3, SERPINI1, TYK2, TTC32, ST13, TMEM185B, SLC20A2, WDR53, COPZ1, COL6A1, GLI2, YY1AP1, STAU1, MAMSTR, RBBP4, KRTAP12-3, MLEC, COPS9, FAM184A, RIN1, ZNF697, PIAS4,
SLC30A6, HTATSF1, SOD2, FBXO28, CRYM, ZNF266, G3BP2, COX7A2L, FAM162A, POFUT1, CPNE1, FRAT2, XRCC2, PLXND1, CTDSP1, PLA2G12A, DZANK1, EMSY, CDH2, GOT1, SEC23A, C1QTNF1, RRAGD, VANGL1, TEKT2,
SPATA13, WLS, TRAF3IP2, KIF11, MCOLN2, ARFGEF3, DCAF8, NAIF1, MKRN1, UPP2, MIB1, RPS6KA1, CDK5RAP3, SEMA6A, ZNF354B, MYH9, SATB1, ARPC4, RAB10, KDM7A, WHR1, EIF3D, IL17RA, CENPW, TPM3,
ANKHD1-EIF4EBP3, ACY3, SPRTN, GAA, TESK2, NACC2, CLUH, NCOR2, ZFAND5, SLC25A35, IRF3, TBC1D1, RNF14, DGUOK, SAR1B, SF3A1, SCRIB, LMCD1, UBE3C, FRMD4B, HAS2, KLRK1, SLC71A2, JAZF1, ACSL3,
B4GALT3, METAP1, SLFN11, METTL25, NOC3L, ADAP2, TRIAP1, DPP3, TRIM69, IGKV1OR2-108, TMEM121B, NUAK1, RHEBL1, POR, FAM117B, CCDC174, ZBTB42, USP42, MTRES1, SRGAP3, ANGPT2, APOO, ATP6V0E2, PDZD2, DUSP6,
KANK1, POGLUT3, WNK3, COPS7A, GOT2, TRIM62, TGDS, ABTB2, PLPP1, MVD, AP3D1, MRPL15, ZNF528, NDST1, CENPT, POP4, LYRM1, PTGES3, MRPL21, TARS1, STMN1, TAF7, MFSD6, LEPROTL1, KIAA0319,
CDC37, ANAPC1, OXA1L, ZNF185, PKM, PLD3, TAF1D, EFTUD2, PPP1R27, PRKCI, NUTM1, CCT6A, ZNF747, GPR108, DMXL1, PRPF18, TRAF3IP3, FHAD1, SLC16A13, PKD1, LINC03040, NTAN1, HSPA4, NAE1, DNAJC14,
GOPC, TEX29, ARMC3, EMID1, ZNF446, WARS1, LAS1L, PTGER2, PLAA, OPTN, ZNF513, RHBDL1, CACTIN, COX20, NTNG2, ROBO3, MRPL54, KRTAP10-5, RPL23, ZNF554, CCDC9, MYL6, RTEL1, SIK3, RPL7A,
FGFR2, DCUN1D3, ZHX1-C8orf76, ACADSB, UNC45A, MED8, STOML2, PPFIBP2, ACOX3, AHCYL1, LIN54, FAM219B, RPL4, CELF5, DNAJC6, PLAUR, SRP14, FAM76B, RRP1, TMEM248, APC, SDHC, MORF4L2, SIRT1, MMS19,
YBX1, NFYA, APPL2, CEP170B, TTC7B, HEBP2, DPY30, MLLT6, SAYSD1, ANKH, ADIPOR1, TRAM1, DOHH, UBE2E1, IRF2, HPS3, DCBLD2, ZNF423, SHISAL2B, CREM, DOC2A, ARPC2, SSBP1, ZMYM6, AK1,
SYNGR4, NAT1, NOP16, CHN1, ZNF284, OTUD6B, ACTR3C, TIMM21, SIRT4, IFNLR1, SHB, HMGB1, SNAI1, FAM78A, SORBS3, SSR1, UNC79, TMSB10, ABCD3, RAB38, ACACB, SYDE1, SLC4A4, MORC3, SP3,
DMBX1, NDUFA9, BORCS8, TXNL4A, MAP4, PNRC1, LMTK2, KLHL12, PDF, METTL5, TNFAIP3, MAP3K8, TMEM268, KCNJ8, INTS7, SRP19, MUTYH, TIGD1, RETREG1, ANKS1B, PRC1, KCNMA1, SLC20A1, KCNB2, THEM4,
YIPF4, NDUFS4, TM7SF2, SIDT1, ANKS1A, BACH2, CETN3, NOSIP, TGIF2, SEC13, METRN, C4orf36, ZCRB1, DCTPP1, PTPN11, ZNF641, ANKRD13C, SLC46A3, MDH1, OAT, TMEM238L, SGIP1, EFL1, ADGRD1, TIMP1,
ATAD3B, TEX10, PTPRH, MMP25, DHRS4, TMEM129, MPG, PFDN5, MTA3, ZNF181, SSBP4, RORA, PIWIL2, C1orf53, WDR75, WDR86, BCL2L12, GPR146, TBC1D10B, UNKL, GRIP2, FUBP1, BCL2L14, RBM48, PTK7,
FIGN, TRAPPC9, HSF1, SELPLG, BRD2, PISD, COLGALT1, FBXL9P, SUPT6H, FBXO22, HNRNPA3, ULK3, CDHR3, MTA2, RUFY4, SDR39U1, ILDR1, ACYP2, ATP2A3, SLC2A1, WDR49, CINP, ZNF740, ANK2, PEX12,
UNC13B, RPS11, ADSS1, CCDC28A-AS1, CDC42EP2, BCAT1, DENND5B, TAFAZZIN, RGS5, DHX37, TOP2A, HAUS6, USP48, SUSD1, CDC123, TEX14, NELFCD, PCLAF, RHOC, LOXL3, ZDHHC4, L3HYPDH, KDM1A, PANK1, S100Z,
TNFRSF10B, NIBAN2, NUP210, NHLRC4, ANXA1, CD164, RPL8, CASP9, MYL2, ZNF213, TRMT1, EBF4, SLC41A2, GABARAPL1, PPFIBP1, C1R, PTGER4, ARID2, TCEA1, NEK10, SHC4, ACAN, EPS15, DLEU1, PKP2,
FGF1, PPARG, ZNF687, GGT7, ICE1, CACNA1S, DBX2, MRPS35, FURIN, MED19, PPP1R15A, HOXB5, DLX6, RPGRIP1, FGR, FARS2, LEKR1, GPSM3, DPF1, ZNF354C, DHX29, EHHADH, CRISPLD2, DRICH1, LRRFIP2,
COMMD1, TDRKH, C12orf42, PDGFA, IPO8, CDC50A, MGAM2, PROX1, ALG1, CYP46A1, TMBIM4, KCTD6, EPHX1, CYTH1, SSH2, GDF5, SLC16A3, DNAJB2, ROBO1, SLC39A4, STX18, SND1, H2BC18, KSR2, TLNRD1,
ACIN1, CCNT2, HLA-DMA, NBEAL1, PAK2, ATXN7L3, RCN1, RHPN2, ADAMTS10, IBTK, SYT2, RANGAP1, ZFAND6, H1-2, TLE3, LRRIQ3, ATL2, PSMC4, CHST12, BRF2, DDX54, IMMP2L, SEC14L1, ADAM12, MYBBP1A,
HNF4G, ASH2L, SAP30BP, IGFL4, CEACAM7, DST, CLNS1A, KPNA3, RAB1A, HAT1, TMEM128, SLC39A13, LYPD2, TRIM27, ZNF444, DAP, CENPBD1P, SLC25A21, NID2, KIAA1671, MAP2K3, PPWD1, GINS3, KMT2B, NUP85,
KCNH8, PPM1F, TRMT5, GATA2, ARSG, CMTR2, CALM1, TUSC1, ACTR1B, NECAB3, CDKL1, CENPE, ETFRF1, SPTY2D1, ZFAND1, ZNF230, VAMP7, BMP1, ATXN2L, ARL4D, FXYD2, MAFG, PLEC, MARK3, POFUT4,
RPS8, GNB5, FAM216A, PMAIP1, NFRKB, RECQL5, FAM120C, LRRCC1, HIPK1, THUMPD1, SAP18, ALPK1, MINDY2, KDSR, CDK11B, LAMC3, STX2, ADAMTS1, SMARCAD1, TXNDC16, TOP2B, RMC1, SH3RF2, LRRC42, SLC25A1,
TDG, TCAP, PAM, PPRC1, CAPN15, UBQLN1, NOCT, HNMT, CHRM3, SLC49A4, COIL, TSLIG3C, TTC28, CBX4, JADE1, AKIRIN1, ST6GAL1, H2AC6, DIAPH1, APBB2, EXOSC2, FRYL, LMF1, FEN1, PPM1B,
ARL4A, HACL1, ZAP70, ATP13A3, SLC4A7, FGFR1, HSD17B2, HYOU1, ZMPSTE24, DIP2C-AS1, TOPBP1, UPRT, PRKAR2B, PPHLN1, LY6K, AHCTF1, LRRC2, CDKL3, ST6GALNAC6, ZNF501, OTUD4, RTN4R, PLCXD2, ACTR3, BICC1,
CAT, COCH, RFC3, PTGS2, MTIF3, KLF3, ARHGAP45, RBP1, PTPRO, LAMTOR4, DGAT1, AMPH, ENSA, FMN1, CLCN5, USP22, SLC25A37, COA6, CAPN1, FRMD6, GPRC5B, INPP5B, KLHL2, ZNF343, RIOK2,
MYO1B, SLC44A2, PDP1, PBX2, TMEM50B, GEMIN4, TRIM23, PPP1R12A, VTI1A, NR2F6, C11orf52, PLIN3, CCNO, CTNNA1, LRFN4, PEMT, TRERF1, NUDT9, COPS8, TMEM38A, CFTR, NSD2, SEC24C, CTDNEP1, TYSND1,
EIF2AK1, DAPK1, HERC3, KRT78, RNFT1, TSACC, NIPSNAP3A, HNRNPUL1, LMBR1, LAMB1, ORMDL3, PKIB, L2HGDH, HMCES, PPP2R5C, TMEM208, ZNF165, MCC, CALM2, CNOT2, GNS, PDLIM3, SPRY1, UQCR11, RNASET2,
FAM177A1, AXL, HARS2, GFER, ARHGAP22, TNFAIP1, EEF1AKMT3, PYROXD2, MYNN, PHYH, SNRPB2, NLRP1, MRM3, COQ10A, AGTPBP1, SLC67A1, DNAJB5, NCOA2, RNF150, ECE1, MGAT4A, NSUN3, CLASP2, COX17, DIPK2A,
DPH3, USHBP1, CDNF, GLUD1, INO80B-WBP1, STAT1, MMEL1, SLC46A1, GADD45B, PDE3A, HPGD, CREB3L2, SEMA4C, CCS, RMDN1, ELOA, GDI1, DDX19A, BTBD3, THAP8, RBBP5, CLIC1, GID4, NABP2, ZNF180,
CYB5B, ZBTB49, FAM237B, DYNLT2, SELENOI, C4orf33, PITHD1, CSNK1D, TMCO1, CKMT2, TRIP6, GRTP1, DDX42, STK40, PPP4R3B, SPACA6, PPIL3, CEP57, LUC7L2, RAB4B, PAXX, BRIP1, SRBD1, RP1L1, ZNF521,
C10orf67, RFX3, PANO1, USP3, NTNG1, ELP4, EHD1, PLEKHM1, PMVK, MFAP2, EFEMP2, RAB23, EED, USP5, GPR107, NARS1, TAP1, MTFR2, ERICH1, DLL4, ACOT11, EIF4A1, RESF1, ELF3, ACOT8,
IGSF9, NOL12, TMEM59L, RBCK1, HNRNPUL2-BSCL2, DMAC2L, SERP1, ACVR1C, ALDH1A2, TRIM66, DCAF1, AKAP1, FAM131C, MED27, PLXNC1, ZFYVE28, ILRUN, ARSK, MKNK1, CDIP1, SQLE, MARCHF1, BIN1, PDPR, P3H2,
PHF11, USP35, SPHK2, ZNF771, GRK2, NEBL, SVIL, RPL37, S100A13, DCLRE1B, PELP1, HNRNPLL, SRGAP2C, WSCD2, CRACD, HMGXB3, RFPL2, TXK, NRCAM, DCUN1D4, ALDH3A2, CFAP184, NFE2L1, STOML1, MRPL17,
FANCD2, SLX9, DENND4A, IL5, NAA15, GMEB2, TIMM44, CFAP61, CDC6, MAPKAPK5, DYM, ZNF335, ST7, ZSWIM2, DNAJC18, ERMAP, CTC1, BNIP3L, ELMOD3, SYNGR3, MAVS, PIP4P1, EIF5, GPBP1L1, PIEZO1,
RBM39, FAXDC2, BHLHE41, BCLAF1, CDH22, TONSL, NECAP1, USP2, UQCRC2, NADK, ARTN, RGS10, APAF1, P4HTM, ITPRID2, PIK3AP1, TXLNA, ANXA2, FRAT1, ACTL6B, IKZF3, BRD1, SURF4, MYCBPAP, EMILIN2,
RAD51D, CHMP1B, POLE4, PHF3, PPIP5K2, DONSON, DDX11, PHYKPL, SLC25A16, CTU2, ACD, IGHMBP2, ITPK1, KLC2, SNAP29, CFAP410, SPTAN1, CTIF, WDR55, DOCK10, CCNB1IP1, PARD6B, DPY19L4, NPFF, RUNDC1,
PIGO, KCNA2, HS6ST1, HOXA10, ZNF653, RNF144A, DBT, PPIH, USP36, SAPCD1, BRSK2, DENND11, KCTD2, ADRM1, TADA2B, CDKN2C, ELK4, FGD2, MDN1, B9D2, DHX40, TSPAN17, GALNT7, BRAP, CEP290,
AKT2, PITPNC1, CREB3L4, NELL2, WASHC5, PNPLA7, FAM20B, AMPD3, SKP2, TNS2, SNUPN, CCDC142, HLA-DPB1, STAT6, AGPAT3, NRG2, STK32C, PLEKHA8, DMXL2, EFNA3, TENT4B, CLK2, C2CD4C, RAB8A, EFR3A,
NUF2, ECD, TDRD7, SPTBN1, ABITRAM, TMEM65, SNTG2, ORC2, SCAMP1, ORC1, GVQW3, PLPP3, PHACTR2, ALOX15, FAM47E, IL4I1, POFUT3, SIRT2, VAX2, CDC42BPA, FBXO16, CYP27B1, UROS, PGK1, CABLES2,
GALNT16, BTBD10, PRR34, CDC42EP4, TMEM126A, ARAP2, XXYLT1, ATF4, C8orf88, PROZ, RBPMS, UCP2, STUB1, LRRC8A, SREBF1, KAT2B, DPY19L1, EPB41L4B, PAFAH1B2, APC2, CIMAP1C, AGAP3, SCAMP4, EEF1AKMT2, TPT1,
KCTD20, ISCA2, CNOT10, EXOC8, RFXANK, FERMT3, TNKS, SYN3, SLC6A8, AKIRIN2, SEC61G, TSNAX-DISC1, B2M, PEX11G, TOMM20, DHRS3, BRPF1, GTF2B, MAPK6, ADAP1, NUFIP1, CEP135, CELF3, KAZALD1, DHX35,
VPS33B, NOLC1, ISG20L2, POMT2, MICOS13, NFIX, ADCY6, UBE2O, KATNB1, TFR2, DIPK1B, UCN2, COL8A1, MRNIP, SKP1, ZSWIM9, RASSF6, ATP5MC3, TINF2, TOMM5, KBTBD4, CFAP210, PLSCR1, CHLSN, ACACA,
FAM149B1, RPL17-C18orf32, CSNK1A1, UBASH3B, ZBTB21, DZIP1L, CFAP52, SLC12A9, ATP6V0D1, YEATS4, ZNF598, SPAG9, INTS9, NEDD8, RAPGEF5, GCNT2, SYF2, UBE2C, ACVRL1, RUMY2, SLC9D1, YAF2, ZNHIT2, ANKEF1, PNP,
PPP1R1B, CLU, TANGO2, IRF6, DDR1, LHX9, TYW1B, GEMIN6, BAIAP2, OLFML2B, ISCU, AKT1, CCND2, KNTC1, RBM34, ACVR2B, IWS1, MRPL30, ST6GALNAC2, DDX27, CYBC1, FAM167A, IFI35, NDUFC1, ZNF684,
ACAA2, CACHD1, GART, ZNF562, ANAPC5, ITGA5, BRI3, SLC25A22, HAPSTR1, ACOT9, SHISA2, FIP1L1, PLA2G4E, ADH5, HYAL3, ZSWIM7, B3GNT3, CEP170, SMIM19, PPIF, IL12RB1, NBEA, FRMD5, ZFP36L2, YIPF3,
FANCA, ALS2, IMPA2, PHPT1, WDR82, C1QL4, RAB32, TNNT1, DUSP22, SLC16A6, SLC25A33, ACADM, DRD4, CMC2, ZFP90, KIF18A, PHF1, OXNAD1, SCO1, PGM2, CHST8, FCGR2A, HIVEP1, PRDX5, PITPNM2,
ADGRE2, RAPGEFL1, RPL18, PRKACB, SDC3, RERE, ERAP1, YJU2, PDCD10, PIM1, SOBP, SCARB2, AMDHD2, SMOX, CARHSP1, STIL, HOXC9, FOXJ2, AGR3, RPH3AL, LCE3A, CAV2, FBXL16, ALKBH7, GATA3,
GTF2I, FDX1, IL23A, TRAFD1, RPL31, C19orf53, TMEM123, LRRD1, LSM2, RNH1, TRIM35, FKBP14, HNRNPH1, FGL2, CCDC192, HNRNPDL, TSTD2, RREB1, MEF2B, CIAO2B, MICAL3, BIRC2, CCT8, PSENEN, PRADC1,
TRIM39, ANTXR2, ELL, EPN2, SHISA3, RPS25, EIF4E2, SUPT3H, TNIP1, GBP5, CERS4, DBI, ELAC2, DCUN1D5, TAF13, RSRP1, SLC23A1, UBC, MAD1L1, RCHY1, IER2, DDX3X, SGCA, DLG1, POLR2I,
PHF10, SMG6, LAMC1, CENPM, TNFSF13, CEBPZ, C22orf46P, CNOT7, SLC16A11, KIF26A, OXER1, FOXL1, TNK2, PGAM5, CR1, GMNN, LDHA, NTN1, NDUFB4, RRP8, PRPF8, TSPYL1, PRRT1, PRUNE2, DGCR8,
PDIA2, ADAMTSL2, UGT2B7, JMJD6, PARP8, COP1, SH2B1, FAM3D, CFAP157, RAP1GDS1, MSL3, LLPH, WWP2, ATR, THAP9, TLE6, SPOP, SNAPC1, PYCR2, EXOSC3, NR4A1, KIFC2, ITGB4, PGBD5, EIF2D,
COA8, SCN8A, VAMP2, LTBP3, UFSP2, BRD4, CFAP97, LHX2, FBXL5, COPS7B, WASHC4, GNL1, SMARCD3, SLIT1, NFKBID, SPTBN5, CD274, NDUFA10, TMEM120B, AKNA, ENDOG, NEDD1, ZFAT, VARS2, NBPF9,
WT1, SF3B6, LIG1, ERFE, RAD9B, HNRNPA2B1, GARIN5B, CCR10, STX16-NPEPL1, RNASEH2A, PCBP3, DNAI7, CABIN1, CD24, EXOC3, RHEB, VWA5B2, FBN3, SDCCAG8, HINFP, POLR3F, POLE3, OTULINL, VPS29, GFRA1,
ZNF280C, AHI1, LATS2, NSMCE4A, IDH3B, ZMYND19, TMEM97, NCBP2, WRAP53, TFB1M, LYPD6, GCGR, LPCAT1, SSX2IP, HLCS, TRMU, CAMSAP1, ZFAND4, MFN2, RO60, CDC42EP1, RPLP0, RAB30, MTIF2, NARF,
GRN, PHGDH, CEP63, MKS1, NEDD4L, LTAP1, SPIRE2, ZIC5, SHOC2, SLC22A23, PARK7, MCPH1, TNRC6A, OSGIN2, ADAR, LCMT2, VASH1, WDR33, SRSF10, CRAT, VAMP1, PSMD6, POLR3D, NUP214, WDR20,
FOXA3, TJAP1, LAYN, PODXL, LRP12, UBQLN4, CACNA1G, PSMC6, PSMA2, CHRNG, SCARF2, GNB1, PLK4, SLC3A2, MSTO1, TLE2, PCDHAC2, STX1A, RPL3, GPR39, ZIC2, AHCYL2, DRC9, SRRT, HSPE1,
SH3PXD2A, SLC37A1, THAP5, DYNC1I2, CCNA2, EPS8, DOCK7, CCT3, PDGFRL, AGL, DYRK4, IFT25, RRBP1, CTH, COPG2, TBC1D8, CDCA5, PAF1, SLC16A9, LOC400499, ERCC8, PRPF4, ZNF365, MYO19, CCDC88A,
SMAD3, NFASC, ELF1, TMEM200C, NDUFS5, TXNL1, NCAPH2, NDUFB3, FCF1, COL1A1, UACA, TCAIM, SCLT1, DUSP3, MOV10, MARCHF8, SOWAHC, AMDHD1, BEST3, KYAT1, ACBD4, MT1X, SRSF5, RDH10, METTL15,
WASF2, TGFB1, ZNF688, BMAL1, ING3, NKAIN1, SMAP1, ACO2, PSMB4, TMUB2, GOSR2, KCTD9, LARS1, EIF4H, TAOK3, EXOC7, ADSS2, PCNA, TGFBR2, APBA1, TMCC3, AK2, HLA-DPA1, SYT4, KIF9,
KCTD1, THAP7, HAGH, EXTL3, NDUFAF6, FUS, FAM91A1, MTMR7, NUP153, SUPV3L1, PON2, NAA60, SHLD3, NDE1, IMPA1, PNMT, ELL2, TSEN2, H4C1, CEP85, PSMA5, RASGRP2, TNPO2, C3, TGOLN2,
CCDC120, C19orf47, GFPT2, FN3KRP, NDC80, LTN1, CAPN14, FPGS, LYSET, ARHGEF38, C1orf74, RXFP4, POLR1F, EPHX2, UBXN6, PPP6C, H2AC12, PIKFYVE, UBA6, SLC25A3, LRP8, MXD4, USP49, CCZ1B, ELAPOR2,
LARP4, SLCO4C1, PITX1, NSMF, CNDP2, ZNF547, MITD1, CAMKK2, GARNL3, FGD6, CLCN3, HNRNPL, SYCE1L, H2AZ1, TIGD5, FAM24B, VGLL3, PIGZ, RING1, CALML4, BRCA1, TMEM25, SOS1, MASP2, PYM1,
RBM42, SRRM5, TASOR, DRC1, TESMIN, LRP3, MAP2K5, EIF4A2
